Organism: Sus scrofa
Source: Gene Ontology annotations
Aspect: biological process
Evidence codes: IBA biological aspect of ancestor

Genes annotated directly (1):
- PLK3 (polo like kinase 3): involved in, IBA

Further genes annotated to more specific terms (7):
CCND1, FBXO31, PRKDC, RFWD3, RPS27L, SDE2, WAC

GO term: mitotic G1/S transition checkpoint signaling
A cell cycle checkpoint that detects and negatively regulates progression from G1 to S phase as part of a mitotic cell cycle.
Identifier: GO:0044819
Synonyms: mitotic G1/S transition checkpoint
Parent terms: is a mitotic cell cycle checkpoint signaling; is a negative regulation of G1/S transition of mitotic cell cycle
Child terms with annotated genes: mitotic G1 DNA damage checkpoint signaling (7)
